Primary Familial Brain Calcification
Homo sapiens, Harmonizome dataset DisGeNET Gene-Disease Associations

Link: https://www.disgenet.org/browser/0/1/0/C4324314
Set type: disease
Association: gene-disease associations curated from genetic association studies
Measurement: genetic association by data aggregation from genome-wide association and other genetic association studies

Genes (10):
SLC20A2, PDGFB, SPX, SLC6A3, XPR1, MIA2, PDGFRB, MYORG, JAM2, GJA1
